Organism: Homo sapiens
Source: Harmonizome dataset GeneRIF Biological Term Annotations
Set type: biological term
Association: gene-biological term associations from literature-supported statements describing functions of genes
Measurement: association by literature curation

Genes (168):
ABCA4, ABCB1, ACE, ACHE, ACTG1, ADAMTS13, AGO2, ALDOA, APOA1, ARHGAP29, ARNT2, ATR, AXIN2, BACE1, BARX1, BCL2L2, BHMT, BHMT2, BID, BMP2, BMP4, BRCA1, BRIP1, CASR, CBS,
CCL2, CDH1, CDKN1C, CDKN2A, CHID1, CHRNA7, CLDN1, CLDN4, CLPTM1L, COL11A1, COL11A2, COL2A1, CRISPLD1, CRISPLD2, CUBN, DDX19B, DHFR, DLG2, DNTT, DUSP12, DVL2, EGFR, EIF4G1, ELN, EMX2,
EVC, EVC2, F13A1, FAF1, FGA, FGF1, FGF10, FGF12, FGF18, FGF3, FGF7, FGFR1, FOXE1, FPGS, GABRB3, GAD1, GCLC, GJA1, GREM1, GRHL3, GRIA2, GRIK2, GZMA, GZMB, HLA-DRB1,
IRF6, JAG2, KCNE1, LEF1, LYZ, MAFB, MDM2, MICA, MID1, MIR140, MMP1, MMP13, MMP3, MMP9, MN1, MR1, MRTFA, MSX1, MTHFD1, MTHFD1L, MTHFR, MTR, MYF5, MYH14, MYH9,
NAT1, NAT2, NECTIN1, NECTIN2, NOG, NR5A1, OBP2A, PAX3, PAX7, PAX9, PDGFC, PDGFRA, PERP, PHF8, PIK3CA, PIWIL1, PLIN2, PLIN3, PPID, PPM1K, PRNP, PRSS35, PTGES, RAB18, RAD9A,
RBM10, RFC1, ROR2, RPL5, RUNX2, RYK, S100A4, SATB2, SERPINE1, SHH, SKI, SLC19A1, SLC22A2, SLC31A1, SLC6A2, SMYD3, SPECC1L, SPP1, STING1, STK32B, SUMO1, TBX22, TCN2, TCOF1, TERT,
TFAP2A, TGFA, TGFB3, TIMP2, TP53, TP63, TPMT, TPP1, TRNT1, UCP1, UROS, USP14, VAV1, VAX1, VCL, WNT3, XCE, YWHAE

Gene set: cleft
